Gene set: LHX6 human tf ARCHS4 coexpression
Species: Homo sapiens
Database: Enrichr library ARCHS4 TFs Coexp
Set type: genes whose expression correlates most with the named gene across public RNA-seq samples
Resource: http://amp.pharm.mssm.edu/archs4

Genes (299):
ABCC5, AC007906.1, AC026369.1, AC080125.1, AC104532.2, AC107081.1, ACTBP7, ACTG1P1, ACTL6B, ACTR1A, ACTR5, ADGRF5P1, AFF2, AGPAT5, ALG12, ANGPT2, ANKRD46, AP000563.2, AP1G1, APC, ARC, ARL4D, ARX, ASTN1, ATAD1,
ATAD2B, ATAT1, ATF7IP, ATP6V0A1, B4GALNT1, BCL11B, BICRAL, BMERB1, BTBD10, BTF3L4, C18orf32, CARMIL3, CAVIN4, CCDC88A, CCNJ, CCNL2, CCP110, CCSER1, CCT5P1, CDH8, CEBPG, CELF1, CELF3, CEP170, CES4A,
CHRNB2, CLCN6, CRB1, CRKL, CRMP1, CSDC2, CSRNP3, CTC-512J12.6, CTD-2192J16.20, CTD-2537I9.19, CTD-3006G17.2, CTD-3138B18.4, CYB5D1, DBN1, DGKB, DHPS, DLGAP2, DLL1, DLX1, DLX2, DLX5, DLX6, DPYSL5, DSCAM, DSCAML1,
DTD1, EIF4G2, ELP3, EPHA4, EXOSC10, F2R, FAM161B, FAUP2, FEZ1, FNBP1L, FXYD6, GABRA2, GAD1, GALNT14, GCNT7, GGNBP1, GLULP5, GNG2, GPR3, GRIA3, GRIA4, GRIN2B, GRIP2, HDAC9, HIGD1AP17,
HMG20A, HMGB3, HNRNPK, HRH3, HSDL1, HTATSF1, INA, INSYN2A, IP6K2, JPT1, KCNB2, KCNRG, KLHL32, KLHL9, LHX8, LIPJ, LRCOL1, LRFN5, LRRC37A7P, LRRC7, LRRTM2, LSAMP, LUC7L, LYG2, LZTS1,
MACROH2A2, MAGED4, MAGED4B, MAGEL2, MAP2, MBIP, MBTPS2, MED17, MEF2C, MLLT11, MMP16, MPP2, NAP1L3, NCAN, NDUFA5, NKX2-1, NOL11, NOL4, NRG3, NRXN3, NXPH2, PACC1, PAFAH1B3, PAPSS1, PBOV1,
PCBP4, PCDHA12, PCDHB15, PCDHB17P, PDE1A, PDZRN4, PGAP1, PHB1P15, PHB1P6, PICK1, PIGCP1, PIK3C3, PIK3R3, PJA1, PLS3, PNMA1, POMT1, POTEF, POU5F1P3, PPP2CA, PPP2R5E, PROKR2, PRPSAP2, PXYLP1, RADX,
RAF1, RAI2, RAMP2, RBFOX2, RBM18, RBM4B, RBM6, REM2, RIMKLB, RLF, RND3, RNF4, ROBO2, RP11-104G3.2, RP11-104G3.7, RP11-15K19.2, RP11-17M15.2, RP11-242D8.2, RP11-242D8.3, RP11-288K12.1, RP11-289I10.2, RP11-299J3.6, RP11-312B8.2, RP11-33E24.3, RP11-432B6.1,
RP11-462H3.2, RP11-488L18.3, RP11-488L18.6, RP11-524C21.1, RP11-539G18.1, RP11-640N20.8, RP11-752G15.4, RP11-763B22.7, RP11-768G7.1, RP11-777B9.4, RP11-849F2.7, RP3-415N12.1, RPL19P20, RPL23AP36, RSPRY1, RTN1, RTN3, RUFY3, RUSC2, SAFB, SDHAP2, SEC24B, SECISBP2, SFTA3, SLC16A14,
SLC19A2, SLC32A1, SLC68A2P, SLC6A1, SLITRK3, SMUG1, SNAP47, SOX11, SOX6, SP4, SP9, SPDYE5, ST18, ST6GAL1, ST7, ST8SIA2, SYNDIG1, TAGLN3, TCAF1P1, TDRKH, TERF2IP, TMEM131L, TMEM169, TMEM184C, TMEM196,
TMEM86A, TNPO1P2, TNPO1P3, TOX, TP53BP1, TRAPPC13, TRIM36, TRO, TRPC4AP, TUBA1A, TUBB2B, TUBB2BP1, TUBB3, TUSC3, UPK3BP1, USP11, USP37, UVRAG, VEZT, VWC2, WASF1, WSB1, ZC2HC1A, ZDHHC8BP, ZFYVE27,
ZNF112, ZNF143, ZNF19, ZNF254, ZNF285, ZNF287, ZNF32, ZNF355P, ZNF460, ZNF462, ZNF536, ZNF540, ZNF558, ZNF564, ZNF586, ZNF623, ZNF708, ZNF713, ZNF791, ZNF875, ZNF883, ZSCAN30, ZSCAN9, ZSWIM3
